Organism: Saccharomyces cerevisiae
Source: TFLink, small- and large-scale evidence

Targets (133):
ABF2, ACF4, ADD66, ADE1, ADE13, AGP1, AQR1, ARG4, ARG80, ARR1, BNA5, BRE2, BUD32, CAF130, CDC21, CKS1, CLN1, COF1, CRP1, CYK3, DAN1, DIG1, DPH1, DSK2, DSL1,
EAR1, ECL1, EFM4, EHD3, ERG20, ETR1, ETT1, FCF1, FRT1, FUI1, FUS1, FUS3, GCV1, GCV3, GIC2, GOS1, GPI13, GPX2, GYP6, HHT1, HIF1, HMO1, HPF1, HXT1, ICS2,
ICT1, INN1, KIN1, KIN3, KIN4, KXD1, LDS1, LIP1, MCK1, MDY2, MER1, MET14, MET16, MMT1, MPC1, MRX12, MSS1, NDE1, NEJ1, NET1, NNF1, NRG1, OPY1, OYE2, PCL1,
PDR17, PFK27, PHO23, PHO5, PIB1, PML39, PRE5, PRM4, PYC1, QNS1, RAD23, RCF2, RNH203, ROD1, RPN10, RPS4A, RPS7B, RRT13, SAM4, SCM4, SCP1, SEC22, SEC72, SGO1, SHH4,
SIP18, SKI2, SLG1, SMB1, SPG5, SPO77, STB1, STE18, STE4, STR2, SUT2, SVS1, SWI1, TAF8, TAF9, TDA1, TFA1, THP1, TPK1, TSC10, TYR1, UBA3, UFE1, UPC2, VHS2,
VPS51, WHI2, WTM2, YAF9, YAP1, YCK1, YGP1, YIM2

Transcription factor: DOT6 (Dot6p)
